# Joubert syndrome 25

Organism: Homo sapiens
Source: Alliance of Genome Resources disease annotations
Evidence codes: IAGP association of genotype and phenotype

A Joubert syndrome characterized by delayed psychomotor development, oculomotor apraxia, and molar tooth sign on brain MRI that has material basis in homozygous or compound heterozygous mutation in the CEP104 gene on chromosome 1p36.

Associated genes (1):
- CEP104 (centrosomal protein 104): implicated, IAGP

Identifier: DOID:0110994
Synonyms: JBTS25
Parent terms: is a Joubert syndrome
